crossover junction DNA endonuclease activity
Candida albicans SC5314, Gene Ontology annotations

Catalysis of the endonucleolytic cleavage at a junction such as a reciprocal single-stranded crossover between two homologous DNA duplexes (Holliday junction).

Identifier: GO:0008821
Synonyms: crossover junction endodeoxyribonuclease activity; crossover junction endoribonuclease activity; endodeoxyribonuclease RUS activity
Parent terms: is a DNA endonuclease activity, producing 3'-phosphomonoesters
Aspect: molecular function
Evidence codes: IBA biological aspect of ancestor; ISS sequence or structural similarity

Genes annotated directly (3):
- CCE1 (cruciform cutting endonuclease): enables, ISS PMID:10825168
- CAALFM_C500230CA (endonuclease): enables, IBA
- CAALFM_C600540WA (uncharacterized protein): enables, IBA
